Relations of Homo sapiens RORB in curated interaction databases, through Pathway Commons

RORB interacts with ANKS1A (BioGRID) [PMID 32296183]; BHLHE40 (IntAct) [PMID 23555304]; CLOCK (BioGRID) [PMID 23555304]; CRACR2A (IntAct/BioGRID) [PMID 32296183]; CSNK2B (IntAct/BioGRID) [PMID 23555304]; DELEC1 (BioGRID) [PMID 23555304]; FBXO7 (BioGRID) [PMID 27503909]; GAS2L2 (IntAct/BioGRID) [PMID 32296183]; H2AC20 (BioGRID) [PMID 33961781]; KRTAP4-5 (IntAct/BioGRID) [PMID 32296183]; LCK (IntAct/BioGRID) [PMID 32296183]; LCOR (IntAct/BioGRID) [PMID 32296183]; MAP6 (BIND/BioGRID/HPRD) [PMID 15604093]; MED25 (IntAct/BioGRID) [PMID 32296183]; MID2 (IntAct/BioGRID) [PMID 32296183]; MTCL2 (IntAct/BioGRID) [PMID 32296183]; NCOA1 (BIND/BioGRID/HPRD) [PMID 7501014, 11130180, 11689423, 15604093, 23975195]; NCOA6 (BIND/BioGRID/HPRD) [PMID 15604093]; NME1 (HPRD) [PMID 8858107]; NME2 (HPRD) [PMID 8858107]; NPPA (BioGRID/HPRD) [PMID 15604093]; NRIP1 (BIND/BioGRID/HPRD) [PMID 15604093]; NRIP2 (HPRD) [PMID 10860982]; NSD1 (BioGRID) [PMID 23975195]; PNRC1 (BIND/BioGRID/HPRD) [PMID 15604093].
RORB interacts with PNRC2 (BIND/HPRD) [PMID 15604093]; PRKN (BioGRID) [PMID 35509820]; PSMC4 (BIND/BioGRID/HPRD) [PMID 15604093]; PSMC5 (BIND/IntAct/BioGRID) [PMID 15604093, 32296183]; RORC (IntAct/BioGRID) [PMID 23555304]; SCNM1 (IntAct/BioGRID) [PMID 32296183]; SMARCD1 (IntAct/BioGRID) [PMID 32296183]; TACC3 (BioGRID) [PMID 33961781]; TEKT5 (IntAct/BioGRID) [PMID 32296183]; TLE5 (IntAct/BioGRID) [PMID 32296183]; TNNI2 (BIND/BioGRID) [PMID 15604093]; TSGA10IP (IntAct/BioGRID) [PMID 32296183]; TUB (BioGRID) [PMID 33961781]; UBE2I (BIND/BioGRID/HPRD) [PMID 15604093]; ZNF417 (IntAct/BioGRID) [PMID 32296183]; ZNF587 (IntAct/BioGRID) [PMID 32296183].